Set: PMC1828071__F1a
Species: Homo sapiens
Database: Harmonizome dataset PFOCR Pathway Figure Associations 2024
Description: Intracellular Signaling in Insulin-mediated Regulation of Drug Metabolizing Enzyme Gene and Protein Expression (Pathway Figure Optical Character Recognition, )
Study: PMC1828071
Link: https://pfocr.wikipathways.org/figures/PMC1828071__F1a.html
Set type: pathway
Association: protein-pathway associations extracted from figures in published literature
Measurement: association by literature curation

Genes (17):
- PDE3B (phosphodiesterase 3B)
- FOXO1 (forkhead box O1)
- RICTOR (RPTOR independent companion of MTOR complex 2)
- BAD (BCL2 associated agonist of cell death)
- EIF4E (eukaryotic translation initiation factor 4E)
- GRB2 (growth factor receptor bound protein 2)
- MTOR (mechanistic target of rapamycin kinase)
- PDK1 (pyruvate dehydrogenase kinase 1)
- PDK2 (pyruvate dehydrogenase kinase 2)
- TSC2 (TSC complex subunit 2)
- GRB10 (growth factor receptor bound protein 10)
- RHEB (Ras homolog, mTORC1 binding)
- EIF4B (eukaryotic translation initiation factor 4B)
- CRK (CRK proto-oncogene, adaptor protein)
- IGF1 (insulin like growth factor 1)
- GSK3A (glycogen synthase kinase 3 alpha)
- TSC1 (TSC complex subunit 1)
